DDX39B (Homo sapiens): relations recorded in MSigDB transcription factor motif sets

DDX39B has its expression controlled by ELK1; ETS1; GABPA; GABPB1; GABPB2; IRF1; LEF1; NRF1; SP1; YY1.